# JNK cascade

Organism: Macaca mulatta
Source: Gene Ontology annotations
Aspect: biological process
Evidence codes: IBA biological aspect of ancestor; IEA electronic annotation

A MAPK cascade containing at least the JNK (MAPK8) MAP kinase. It starts with the activation of JUN3K (a MAPK3K), which activates JNKK a MAP2K), which in turn activates JNK. The cascade can also contain an additional tier: the upstream MAP4K. The kinases in each tier phosphorylate and activate the kinases in the downstream tier. The JNK cascade is activated by stress signals, as well as by G protein-coupled receptors, growth factors, and cytokines, and results in cellular responses such as cell proliferation, cell differentiation, apoptosis and inflammation.

Genes annotated directly (5):
- MAP3K12 (mitogen-activated protein kinase kinase kinase 12): involved in, IEA; IBA
- MAPK8 (mitogen-activated protein kinase 8): involved in, IBA; IEA
- MAP3K5 (mitogen-activated protein kinase kinase kinase 5): involved in, IEA; IBA
- MAP3K13 (mitogen-activated protein kinase kinase kinase 13): involved in, IBA; IEA
- MAPK9 (mitogen-activated protein kinase 9): involved in, IBA; IEA

Genes annotated directly: involved in, IEA (11):
- ATF2 (activating transcription factor 2)
- LRRK2 (leucine rich repeat kinase 2)
- MAP3K20 (mitogen-activated protein kinase kinase kinase 20)
- MAP4K1 (mitogen-activated protein kinase kinase kinase kinase 1)
- TLR7 (toll like receptor 7)
- MAP3K11 (mitogen-activated protein kinase kinase kinase 11)
- NFKB1 (nuclear factor kappa B subunit 1)
- SMAD3 (SMAD family member 3)
- MAP3K7 (mitogen-activated protein kinase kinase kinase 7)
- TLR3 (toll like receptor 3)
- JUN (Jun proto-oncogene, AP-1 transcription factor subunit)

Genes annotated directly: involved in, IBA (6):
- EVI5L (ecotropic viral integration site 5 like)
- MAP3K15 (mitogen-activated protein kinase kinase kinase 15)
- MAPK8IP1 (mitogen-activated protein kinase 8 interacting protein 1)
- MAP3K6 (mitogen-activated protein kinase kinase kinase 6)
- MAPK8IP2 (mitogen-activated protein kinase 8 interacting protein 2)
- MAPK10 (mitogen-activated protein kinase 10)

Identifier: GO:0007254
Synonyms: c-Jun N-terminal kinase cascade; MAPK8 cascade
Parent terms: is a MAPK cascade
